Organism: Homo sapiens
Source: TISSUES (Jensen lab), knowledge channel; confidence from 1 to 5
Aspect: BrendaTissueOBO

Genes annotated directly: confidence 4, UniProtKB-RC (192):
A8K854_HUMAN, AASDHPPT, ACADM, ACAT2, ACO2, ACP1, ACTB, ACTG1, ACTL6B, ACTR1A, ACTR1B, ACTR3, AFP, AHSG, AKR1B1, AKR7A2, ALB, ALDH2, ALDOA, APOA1, ARHGDIA, ARL3, ARPC2, ATIC, ATP5F1A,
ATP5F1B, ATP6V1E1, BLVRB, CALM1, CALM2, CALM3, CALR, CAPZA2, CAPZB, CAT, CBX1, CBX3, CCT2, CCT3, CCT5, CCT6A, CCT7, CDC42, CFL1, CKB, CNRIP1, COTL1, CRMP1, CRYM, CZIB,
DDAH1, DKFZP686D09174.1-001, DPYSL2, DPYSL3, DPYSL5, DSTN, DYNC1I2, ECH1, ECHS1, EEF2, EIF3I, EIF4A3, EIF5A, ENO1, ENO2, ERP29, ESD, FABP7, FH, FSCN1, FUBP1, GANAB, GAPDH, GATD3, GDI1,
GLUD1, GPD2, GRB2, GSTM2, GSTP1, H2BC14, HBG1, HBG2, HNRNPA2B1, HNRNPA3, HNRNPC, HNRNPH1, HNRNPH3, HNRNPK, HNRNPL, HSP90AA1, HSPA4, HSPA5, HSPA8, HSPA9, HSPD1, IDH1, IDH3A, IMMT, INA,
ITPA, LDHB, LGALS1, LMNB1, MAP1B, MDH1, MPST, NAGK, NDUFS1, NDUFS3, NME1, OXCT1, P4HB, PA2G4, PAFAH1B2, PARK7, PCBP1, PCMT1, PDIA3, PDXP, PEBP1, PGAM1, PGK1, PGLS, PHB1,
PITPNA, PKM, PPA1, PPIA, PPP2R1A, PRDX1, PRDX2, PRDX3, PRDX4, PRDX6, PRPS1, PRSS1, PSMA1, PSMA2, PSMA7, PSMB2, PSMB3, PSMB6, PSMC2, PSMC3, PSMD14, RACK1, RAN, RPSA, RUVBL1,
SELENBP1, SEPTIN11, SEPTIN2, SEPTIN5, SERPINA1, STIP1, STMN1, STRAP, SYNCRIP, TAGLN3, TARDBP, TCP1, TF, TIMM50, TMOD2, TMOD3, TOMM40, TPI1, TPM4, TTR, TUBA1A, TUBA1B, TUBA1C, TUBB2A, TUBB2B,
TUBB3, TUFM, TXN, TXNL1, UBA1, UBE2D2, UBE2N, UCHL1, UQCRC1, UQCRC2, VDAC1, VDAC2, VIM, WDR1, YWHAE, YWHAG, YWHAZ

Term: interstitial cell of Cajal
Pleomorphic cells having an oval nucleus and long, branching cytoplasmic processes that interlace with processes of adjacent cells, interspersed between the circular and longitudinal muscle layers of the gastrointestinal tract and in the smooth muscle of the esophagus; they are thought to act as pacemakers.
Identifier: BTO:0003914
Parent terms: is a interstitial cell; part of gastrointestinal tract
